Liver Abscess
Rattus norvegicus, Rat Genome Database disease ontology annotations

Solitary or multiple collections of PUS within the liver as a result of infection by bacteria, protozoa, or other agents.

Identifier: DOID:9002668
Synonyms: Hepatic Abscess
Parent terms: is a liver disease; is a Abdominal Abscess
Child terms with annotated genes: Amebic Liver Abscess (5)
Evidence codes: ISO sequence orthology

Genes annotated directly (1):
- Trem1 (triggering receptor expressed on myeloid cells 1): severity, ISO PMID:24396044

Further genes annotated to more specific terms (5):
Il2, Il23a, RT1-Bb, RT1-Db1, Tnf
